# GO0000718 nucleotide excision repair dna damage removal

Organism: Homo sapiens
Source: miEAA, miRWalk GO mature

microRNAs (45):
hsa-let-7b-5p hsa-let-7e-5p hsa-miR-1-3p hsa-miR-100-5p hsa-miR-106a-5p hsa-miR-106b-5p hsa-miR-122-5p hsa-miR-1226-3p hsa-miR-124-3p hsa-miR-1301-3p hsa-miR-130b-3p hsa-miR-132-3p hsa-miR-149-5p hsa-miR-155-5p hsa-miR-15a-5p hsa-miR-16-5p hsa-miR-17-5p hsa-miR-186-5p hsa-miR-192-5p hsa-miR-193b-3p hsa-miR-197-3p hsa-miR-19b-3p hsa-miR-20a-5p hsa-miR-210-3p hsa-miR-215-5p
hsa-miR-25-3p hsa-miR-26a-5p hsa-miR-26b-5p hsa-miR-296-3p hsa-miR-30a-5p hsa-miR-30c-5p hsa-miR-31-5p hsa-miR-3200-3p hsa-miR-324-3p hsa-miR-339-5p hsa-miR-33a-5p hsa-miR-373-3p hsa-miR-423-3p hsa-miR-484 hsa-miR-615-3p hsa-miR-92a-3p hsa-miR-93-5p hsa-miR-941 hsa-miR-98-5p hsa-miR-99a-5p
